Organism: Homo sapiens
Source: ChEA3 tissue library, heart
Content: genes co-expressed with the factor in samples of this tissue

Co-expressed genes (300):
ZNF12, ZNF33A, CCNT2, VPS54, PJA2, ZFR, SIKE1, ZDHHC17, CAPN7, IREB2, SMAD5, ZFYVE16, NBN, MAPK8, CMTR2, THUMPD1, ATF2, IPO7, LRPPRC, RBM27, DZIP3, PPP4R3A, WDR48, LRRC40, ZNF518B,
ARHGAP12, ZNF449, GUF1, EPC2, KMT5B, SEPSECS, ICE1, ZNF770, ELMOD2, ZNF432, MAP3K2, AASDH, SF3B1, IFT88, UFL1, SCAF11, NEK1, MAP3K7, KIAA1143, ZNF510, EXOC5, THAP12, AP5M1, NAA35, ZNF480,
MAN1A2, ICE2, SLK, WDR35, ESCO1, ZNF776, ZBTB6, ARFGEF1, IBTK, POLR2B, NUFIP2, ZNF594, ZNF644, PTAR1, ZNF606, ZNF84, PIK3R4, U2SURP, MLH3, TOP2B, CEP57, PALS1, INTS2, ZNF501, RLF,
STAG1, LRP6, PURB, TPP2, PANK3, ZBTB33, CGGBP1, TMEM106B, KRIT1, ATP11B, ZBTB26, RANBP2, ITCH, BMPR1A, YIPF6, VPS35, MOB1B, ZNF329, LMBR1, UBXN7, ZBTB1, NHLRC3, EFCAB7, LTN1, SRBD1,
PKN2, ARMC8, MIA3, YOD1, APC, ZNF654, NUDT21, MKLN1, CRNKL1, SWT1, MSANTD4, PIBF1, ATF7IP, FAM135A, SPATA7, SUZ12, PRP4K, DCLRE1A, MED23, ZFYVE9, ACTR8, PRPF39, KLF12, PIK3CA, HECTD1,
BBS10, SEC24B, ZNF615, KLHL9, PDS5B, ETAA1, ANGEL2, MIB1, ZMYM5, BBX, KBTBD2, ZNF623, AGGF1, EXOC1, CEP290, LZIC, SAXO6, SLC30A6, SMC5, ZNF507, ERI2, TMED8, BLTP3B, ZFP62, SNX13,
GPALPP1, BDP1, NUP58, COG3, NCBP1, ARID4B, MAP2K4, KBTBD7, SOCS4, MTMR9, FAN1, SUDS3, ZHX1, KCTD3, ATL2, GPATCH2, NPHP3, ZKSCAN8, PEX13, DOP1A, ZMYM1, CASD1, ZNF616, TOMM70, ZNF451,
STYX, ZNF138, TRAPPC8, KIAA1586, PDIK1L, SPIN1, CAMSAP2, SNRNP48, RBM26, JMJD1C, NADK2, TTC14, OSBPL9, NEDD1, RSBN1, RRP15, CEP162, SETX, ELF2, PIK3C3, TASOR, TRNT1, TRMT11, EIF2A, FEM1B,
ZNF614, WDR5B, GPBP1, SKIC3, AKAP11, SEPTIN10, ZCCHC4, OXR1, MORC3, LIN54, ZNF146, PWWP2A, AGPS, TNKS, GCFC2, MAGI3, MPHOSPH9, BTBD7, ZNF17, TRPC1, YME1L1, STAM2, RNF170, OSBPL8, MTNAP1,
TOPORS, DCAF17, RNF19A, USP8, APPBP2, NBAS, TUT4, ARL14EP, ANKMY2, GPATCH11, SP4, CFAP418, RALGPS2, CSRNP3, ZBTB44, GOPC, MANEA, ZNF426, XIAP, TBC1D12, MARCHF6, ZNF542P, NR2C2, VIRMA, PMS1,
MAP4K3, ABRAXAS2, CDK13, RAPGEF6, FMR1, USP1, ULK2, NAPB, TPR, DENND4C, ZSCAN12, AEBP2, KRABD5, RAP2A, TCF12, SCYL3, LANCL1, CUL2, CCDC88A, ZBED8L, SECISBP2L, HECTD2, PRMT3, FOXJ3, NSD3,
CNOT6, PPWD1, LATS1, DNAJC13, CPNE3, ZBTB41, SETDB2, ZNF197, ZMYM4, STX7, RUFY3, SELENOI, ETNK1, LRCH1, CDK19, SUCO, PAN3, SACM1L, ZW10, PDZD8, FBXO34, ZBTB34, RP11-382A20.3, JMY, SENP5

Transcription factor: RBAK (RB associated KRAB zinc finger)
